Set: NR0B1
Species: Homo sapiens
Database: Enrichr library Transcription Factor PPIs
Set type: proteins that physically interact with the named protein or belong to its complex

Genes (33):
- AR (androgen receptor)
- COPS2 (COP9 signalosome subunit 2)
- ESR1 (estrogen receptor 1)
- ESR2 (estrogen receptor 2)
- ESRRA (estrogen related receptor alpha)
- ESRRB (estrogen related receptor beta)
- ESRRG (estrogen related receptor gamma)
- HNF4A (hepatocyte nuclear factor 4 alpha)
- NANOG (Nanog homeobox)
- NR3C1 (nuclear receptor subfamily 3 group C member 1)
- NR4A1 (nuclear receptor subfamily 4 group A member 1)
- NR5A1 (nuclear receptor subfamily 5 group A member 1)
- NRIP1 (nuclear receptor interacting protein 1)
- OGT (O-linked N-acetylglucosamine (GlcNAc) transferase)
- PELO (pelota mRNA surveillance and ribosome rescue factor)
- PGR (progesterone receptor)
- POU5F1 (POU class 5 homeobox 1)
- PPARG (peroxisome proliferator activated receptor gamma)
- PRMT1 (protein arginine methyltransferase 1)
- REST (RE1 silencing transcription factor)
- RIF1 (replication timing regulatory factor 1)
- RNF31 (ring finger protein 31)
- RORA (RAR related orphan receptor A)
- SALL1 (spalt like transcription factor 1)
- SALL4 (spalt like transcription factor 4)
- SLC8A1 (solute carrier family 8 member A1)
- SNW1 (SNW domain containing 1)
- SP1 (Sp1 transcription factor)
- SREBF1 (sterol regulatory element binding transcription factor 1)
- TFCP2L1 (transcription factor CP2 like 1)
- TRIM28 (tripartite motif containing 28)
- UBC (ubiquitin C)
- ZNF281 (zinc finger protein 281)
